microRNA set: polarized secretion of basement membrane proteins in epithelium (GO:0061865)
Species: Mus musculus
Database: miEAA, GO Annotations indirect mature

microRNAs (2):
- mmu-let-7b-5p
- mmu-miR-34b-5p
